GATA1 (GATA binding protein 1) (part 5 of 7)
Homo sapiens, UniBind robust binding sites

Method: ChIP-seq peaks with a well-placed motif match, within 1000 bases of a transcription start site; from most of the collection's experiments

Genes with a site, most supported first, continued:
RNU6-1145P, ENSG00000289247, ENSG00000277498, CCT4, AFTPH, RPL11P1, VTRNA2-2P, LINC03050, MEIS1, MEIS1-AS2, BMP10, ENSG00000235035, ADD2, SPR, STAMBP, TET3, MRPL19, USP21P2, LRRTM4, ENSG00000228225, ENSG00000246575, MAT2A, RNF181, ENSG00000288858, USP39,
ST3GAL5, CHMP3-AS1, MIR4435-1, IGKC, MAL, ENSG00000233850, ARID5A, LINC02611, AC079447.1, C2orf15, TXNDC9, LOC107985789, IL1R2, AC007271.1, NCK2, ENSG00000290119, AC064869.1, LINC01593, ZC3H6, NT5DC4, IL1A, EPB41L5, BIN1, ENSG00000289374, ENSG00000234398,
ENSG00000237722, IMP4, GPR148, FAM168B, SMPD4BP, MZT2A, AC093787.2, DARS1-AS1, DARS1, ENSG00000224231, AC092652.2, ENSG00000273537, ENSG00000277444, TEX41, ENSG00000232238, RND3, CACNB4, AC079790.1, ACVR1, TANK, ENSG00000224467, RPEP5, DPP4, ENSG00000230918, RNA5SP109,
AC019197.1, SCN2A, KLHL41, FASTKD1, PPIG, RNU6-1006P, OLA1, LNPK, MIR7704, ENSG00000279205, ENSG00000226273, PDE11A, UBE2E3, ENSG00000236153, ITPRID2, LOC124900518, ITGAV, COL3A1, AC133106.1, AC013439.2, SLC40A1, AC093388.1, AC013401.1, AHCYP5, GTF3C3,
LOC124900524, SATB2-AS1, AC004464.1, ENSG00000284084, ENSG00000290905, BZW1-AS1, RNU6-651P, NBEAL1, RN7SL670P, CMKLR2, AC007879.4, CRYGEP, LOC100533727, C2orf80, AC019185.2, ENSG00000234281, AC108066.1, BARD1, FN1, ENSG00000230695, LINC00607, AC122136.1, MARCHF4, RPL37A, RPL37A-DT,
RNF25, STK36, AC009974.2, ENSG00000224928, MIR3131, CCDC140, AP1S3, ENSG00000279015, IRS1, AC010735.2, RNU6-964P, C2orf72, SNORA75, COPS7B, PDE6D, ALPI, GIGYF2, AC064852.1, NGEF, LOC101928881, MROH2A, ESPNL, ERFE, MIR4441, ENSG00000219159,
ATG4B, THAP4, C20orf96, NRSN2, RSPO4, SIRPG-AS1, AL117335.1, PDYN-AS1, SNRPB, AVP, ITPA, ENSG00000289494, AL109976.1, AL121890.5, TMEM230, MCM8-AS1, RN7SL547P, HAO1, BTBD3, BTBD3-AS1, RNU2-56P, SEC23B, AL121759.2, XRN2, LOC284788,
ENSG00000228935, LINC01431, PYGB, DEFB119, RNU1-94P, PDRG1, AL031658.2, TM9SF4, KIF3B, ENSG00000287850, AL035071.2, E2F1, ZNF341, XPOTP1, MT1P3, SPAG4, NORAD, TGIF2, TGIF2-RAB5IF, PPP1R16B, RNU2-52P, PTPRT-AS1, LOC107985380, ADA, SEMG1,
ENSG00000291238, MIR3616, ENSG00000289895, ZNFX1, ZFAS1, ENSG00000277830, B4GALT5, SPATA2, ENSG00000241721, ENSG00000228340, RPS21, RPS21-DT, AL499627.1, LINC00659, TCFL5, YTHDF1, GMEB2, MHENCR, ENSG00000286155, ABCC13, AJ009632.2, ENSG00000234159, ENSG00000280432, RN7SL163P, ENSG00000232260,
ENSG00000244676, BACH1-IT3, ENSG00000218125, MRAP, SNORA80A, ENSG00000289238, RUNX1-AS1, CBR1, CLDN14, ENSG00000215734, RNU6-696P, AP001432.1, AP001437.1, ENSG00000289538, DSCR4, DSCR8, LOC105372802, HMGN1, SH3BGR, YRDCP3, MX1, ENSG00000289322, AP001625.2, PKNOX1, CSTB,
ITGB2, ITGB2-AS1, PRMT2, AP000365.1, ENSG00000253460, ENSG00000228045, TANGO2, RNY1P9, LZTR1, AC002470.1, YDJC, LOC107985532, AP000553.2, ENSG00000284621, ENSG00000284651, ENSG00000284654, TOP3B, ENSG00000249333, IGLVV-58, IGLVIV-53, ZNF280A, IGLL1, ENSG00000275609, GUSBP11, ENSG00000290440,
CABIN1, ENSG00000182351, ENSG00000231933, Z98949.3, SRRD, CCDC117, AP1B1, ENSG00000290778, ENSG00000242156, ZMAT5, UQCR10, AC004882.3, ENSG00000279699, ENSG00000223831, SELENOM, PATZ1, DEPDC5, SLC5A4-AS1, ENSG00000238153, MB, APOL3, APOL4, EIF3D, ENSG00000226233, LGALS2,
GGA1, CBX6, APOBEC3D, APOBEC3F, ENSG00000226024, AL031590.1, RPL7P52, JTBP1, L3MBTL2, ZC3H7B, PHF5A, LOC105373044, AL021878.2, AL008718.2, ENSG00000182257, ENSG00000241990, AL121672.3, ENSG00000197182, PPARA, GRAMD4, TBC1D22A, ZBED4, U62317.2, SCO2, U62317.3,
RNU6-409P, CRBN, AC034195.1, ITPR1, RAD18, TTLL3, EMC3, ENSG00000180385, ENSG00000291224, ENSG00000288969, RPL13AP27, TSEN2, NR2C2, FGD5-AS1, MRPS25, HACL1, RN7SL4P, ANKRD28, BALR6, SATB1, EFHB, KAT2B, UBE2E1, NR1D2, RARB,
RBMS3, RBMS3-AS3, ENSG00000199927, LOC124906377, OSBPL10-AS1, GPD1L, LINC01811, CBX3P10, RNU6-1301P, AC126118.1, GORASP1, TTC21A, ENSG00000284669, ZNF621, MRPS31P1, CTNNB1, ULK4, NKTR, ACKR2, AC099329.2, ENSG00000290317, SNRK, CXCR6, CCR5, SETD2,
ENSG00000227398, PTPN23, PTPN23-DT, SPMIP3P1, SMARCC1, DHX30, RPS27P30, RPL17P16, NME6, FBXW12, NDUFAF3, USP19, RHOA, ENSG00000290318, RNA5SP130, BSN, BSN-DT, IP6K1, CACNA2D2, IQCF2, IQCF5, PARP3, RRP9, PCBP4, ENSG00000280003,
HESX1, DENND6A, DENND6A-DT, FLNB, WDR53P1, KCTD6, AC116036.2, SNRPB2P1, PTPRG, SCAANT1, RNA5SP135, TMF1, FRMD4B, LINC00870, AC104435.2, ENSG00000290819, RNU6-1263P, AC078828.1, TMEM30CP, SENP7, ENSG00000232830, ZBTB11, ZBTB11-AS1, CCDC54, LINC01990,
LINC00635, MYH15, DZIP3, ABHD10, ENSG00000242770, CD200R1L, ENSG00000240751, ZBTB20-AS5, MIR4796, AC092468.1, LOC124909412, IGSF11, RPL10P7, COX17, FSTL1, EAF2, IQCB1, CSTA, PARP14, SEMA5B, ENSG00000239523, CCDC14, RNU6-230P, MIR5092, OSBPL11,
MCM2, RUVBL1, ENSG00000243022, GP9, ENSG00000289351, RPL32P3, ENSG00000228252, ASTE1, NEK11, MRPL3, LOC105374114, ENSG00000251614, ENSG00000244062, SRPRB, AC080128.2, AMOTL2, ANAPC13, CEP63, ENSG00000288700, LOC102724019, SLC35G2, DZIP1L, ESYT3, PIK3CB, EEF1A1P25,
RPL31P21, ENSG00000249986, ATP1B3, RPS17P10, RNU6-720P, TSC22D2, ERICH6-AS1, MRPL42P6, ENSG00000240875, RN7SKP177, LINC00880, IQCJ-SCHIP1, C3orf80, RPL35AP10, NMD3, MYNN, AC073288.1, SKIL, RNU6-348P, TBL1XR1, LINC00501, LINC02015, AC007953.1, MFN1, RPL29P34,
H3P13, ENSG00000276690, ZCCHC10P1, ENSG00000244346, DCUN1D1, DVL3, AP2M1, ALG3, FAM131A, THPO, CHRD, ENSG00000289500, VPS8, LINC02052, HRG, EIF4A2, SNORD2, AC112907.3, LINC02013, GMNC, UTS2B, ENSG00000229155, AC024559.1, LINC02028, LOC102724877,
ENSG00000225742, AC117469.1, ENSG00000271483, AC046143.2, ACAP2, PCYT1A, BDH1, RUBCN, LMLN, ENSG00000232832, ZFYVE28, CFAP99, FAM193A, SH3BP2, AFAP1-AS1, AC097381.3, RAF1P1, LOC100422639, KLF17P2, ZEB2P1, MED28, MED28-DT, MIR573, ENSG00000250190, PTTG2,
TLR6, RNU7-11P, SMIM14, SMIM14-DT, ENSG00000271278, LINC02265, APBB2, LOC124900848, ENSG00000250863, GUF1, COX7B2, CWH43, AC110792.3, RNU6-410P, RN7SL492P, LINC02232, CENPC, ENSG00000249985, AC021146.12, ENSG00000249735, ODAPH, NUP54, ENSG00000286074, LOC100421141, RPSAP39,
PRDM8, PRDM8-AS1, RASGEF1B, RNU6-499P, ENSG00000250677, HELQ, MRPS18C, GPAT3, RNU6-774P, RNU6-469P, SLC10A6, AFF1, MIR5705, PKD2, ENSG00000289034, HERC6, TSPAN5, ENSG00000249055, RNU7-149P, ENSG00000286124, ENSG00000251572, RPL21P49, ENSG00000246560, BDH2, CENPE,
TET2, INTS12, TBCK, RPL34, RNU6-431P, ENSG00000251312, RPL23AP94, ENSG00000178636, FGF2, RPL21P50, ENSG00000248491, C4orf33, RN7SL311P, ENSG00000250698, MAML3, CLGN, USP38, MIR3139, ENSG00000249741, ENSG00000240992, LINC02266, AC097372.1, ENSG00000251254, AC097375.5, AC097375.4,
RN7SL446P, AC080078.1, RPS14P6, ENSG00000288637, TLR2, LRAT, CTSO, ENSG00000249627, LOC124900922, MSMO1, CPE, AC079349.1, RNU6-853P, CLCN3, SAP30, ENSG00000286039, AC116616.1, ENSG00000251504, RPL19P8, LINC02363, LINC01093, MIR4455, LOC105377603, LRRC14B, NDUFS6,
ENSG00000278913, ENSG00000285689, AC091965.4, AC012640.1, ZNF622, ENSG00000289112, RNA5SP179, AC106744.1, ENSG00000249226, LOC100420990, CDH6, RPL9P17, GOLPH3, SUB1, AC008766.1, AC034223.2, SPEF2, SKP2, LMBRD2, CPLANE1, ENSG00000248216, ENSG00000249071, AC008964.1, TTC33, PRKAA1,
NIM1K, ENSG00000249888, ENSG00000188850, TMEM267, AC114956.3, PAIP1, NNT, MRPS30, MRPS30-DT, AC114954.1, ISL1, ISL1-DT, ENSG00000279470, ENSG00000288539, LINC02105, MTREX, DHX29, PLK2, GAPT, PDE4D, ERCC8, NDUFAF2, SMIM15, ENSG00000251279, KIF2A,
ADAMTS6, ENSG00000269961, AC010359.3, TILRLS, CDK7, RN7SL153P, PTCD2, ENC1, RNU6-658P, NSA2, GFM2, ENSG00000249372, ENSG00000250330, LOC124901013, THBS4-AS1, RPS27AP9, ACOT12, ATG10, MEF2C-AS2, MEF2C-AS1, AC123595.1, RPS18P7, AC008799.2, AC093298.2, ENSG00000287447,
ENSG00000250362, MIR583HG, AC099509.2, AC008906.2, ERAP1, RIOK2, RGMB, PDZPH1P, ENSG00000251026, ENSG00000272523, ENSG00000289260, CAMK4, AC010261.1, EPB41L4A-AS3, APC, REEP5, HMGN1P15, CCT5P1, SNX2, ENSG00000249950, C5orf63, MEGF10, MEGF10-DT, ENSG00000251680, HINT1,
ENSG00000231585, ENSG00000281938, ENSG00000227616, AC063976.1, SLC22A4, ENSG00000197536, ENSG00000283782, ENSG00000271128, SLC25A48, PKD2L2, ENSG00000250159, KDM3B, REEP2, ENSG00000271196, EGR1, ENSG00000289267, SLC23A1, RNU5B-4P, SMIM33, ENSG00000249689, PSD2-AS1, NRG2, PURA, LOC124900193, VTRNA1-3,
PCDHA10, AC005618.1, PCDHGA12, DIAPH1-AS1, ENSG00000287726, GNPDA1, NR3C1, SH3RF2, ENSG00000250407, STK32A, ENSG00000250343, JAKMIP2-AS1, ADRB2, RNU6-732P, RNU6-588P, PPARGC1B, SLC26A2, ENSG00000254333, MYOZ3, CCDC69, AC011374.2, ENSG00000253772, AC008708.1, WWC1, SLIT3,
FBXW11, ENSG00000288799, ENSG00000290043, HMGB3P22, LOC102725231, ZFP62, BTNL8, FOXF2, MIR6720, ENSG00000218027, LOC102723944, GMDS-DT, ENSG00000230438, LOC124906551, ENSG00000271361, ENSG00000288612, RPS25P7, ENSG00000284823, LOC105374901, ENSG00000287497, AL031123.5, TXNDC5, ENSG00000217746, BLOC1S5, BLOC1S5-TXNDC5,
TFAP2A-AS2, ELOVL2, ELOVL2-AS1, RNU7-133P, ENSG00000283408, E2F3, ENSG00000289981, CDKAL1, DCDC2, KIAA0319, MTCO2P33, H2BC2P, H2AC2P, ENSG00000234816, H2BC3, ENSG00000216331, H3C4, H3C5P, H2AC11, ZNF204P, ENSG00000278332, LINC01012, H4C12, AL358933.1, ZSCAN16-AS1,
ENSG00000176933, LINC02829, ENSG00000227262, HLA-K, ENSG00000288805, ABCF1, ENSG00000290047, SFTA2, ENSG00000233529, AIF1, TNXB, HLA-DPA1, UQCC2, LEMD2, GRM4, CYCSP55, ENSG00000288879, RPS10, RPS10-NUDT3, ILRUN-AS1, SNRPC, ZNF76, LOC124901310, FKBP5, ENSG00000288747,
DPRXP2, SLC26A8, BNIP5, CPNE5, AL122034.1, FGD2, RNF8, ENSG00000225690, PTCRA, CNPY3, ENSG00000287825, MRPL2, KLC4, TJAP1, AL136131.2, SLC29A1, DRC5, ENSG00000286417, SUPT3H, ENSG00000261080, CLIC5, PLA2G7, CENPQ, MMUT, CYP2AC1P,
EFHC1, PAQR8, CILK1, AL034374.1, RPL31P28, RN7SKP256, COL21A1, ADGRB3, LOC124901508, OGFRL1, AL136164.1, RIMS1, ENSG00000235174, EEF1A1, SLC17A5, COL12A1, SENP6, ENSG00000217488, LCA5, AL391840.3, LOC100422671, ELOVL4, LOC124901351, RNA5SP210, ENSG00000219604,
TBX18-AS1, NT5E, AL450338.2, ENSG00000217776, RN7SKP209, ENSG00000213204, CFAP206, ENSG00000216324, LOC124901528, ENSG00000234426, ENSG00000289931, GABRR2, ENSG00000260271, ENSG00000224944, TSTD3P, ENSG00000216378, ENSG00000219757, LIN28B, PREP, RNA5SP211, RTN4IP1, QRSL1, CD24, SNX3, AFG1L,
SESN1, CCDC162P, ENSG00000286691, CDC40, CDK19, RNU6-960P, AL008730.1, Z97989.1, LINC02518, ENSG00000285446, RSPH4A, RNU6-253P, ENSG00000218180, SERINC1, ENSG00000279114, LOC124901391, ENSG00000232362, CENPW, ARHGAP18, ENSG00000219302, ENSG00000200895, ENSG00000219532, AL513524.1, ENSG00000218772, AHI1,
AHI1-DT, COX5BP2, RN7SKP299, RPL7AP37, ENSG00000230533, HIVEP2, AIG1, ADAT2, UTRN, AL023806.2, AL138916.2, SASH1, PPIL4, RNU7-3P, RAET1K, ENSG00000201628, ENSG00000223039, DCPH1, MYCT1, RPL31P29, CLDN20, SNX9, ENSG00000218226, ACAT2, SOD2-OT1,
SOD2, TCP1, ENSG00000292246, AL031121.3, QKI, ENSG00000270419, Z94721.1, ENSG00000272980, Z94721.3, UNC93A, LINC01558, PHF10, AL354892.1, AL354892.2, PSMB1, MICALL2, ENSG00000225981, CARD11, RADIL, MIOS, ENSG00000272894, ENSG00000233108, AC006042.1, NXPH1, RPL23AP52,
AC011891.2, LOC124900237, RPL36AP29, ENSG00000287799, LOC105375170, HDAC9, AC003986.3, POLR1F, ENSG00000223866, ABCB5, RNA5SP227, AK3P3, LOC100506236, SNX10, ENSG00000253552, HOXA6, HOXA-AS3, ENSG00000224322, CHN2, MIR550A1, MIR550B1, NOD1, RP9P, RNU6-438P, AC006960.3,
TRGC1, TRGV11, AC004837.4, INHBA, COA1, URGCP, DBNL, ENSG00000290107, LINC03211, TNS3, PKD1L1, LOC124901632, ENSG00000230764, LINC02848, AC092634.4, ZNF736, ENSG00000234500, NSUN5, STYXL1, MDH2, PHTF2, SEMA3C, AC005008.2, ABCB1, AC079760.1,
MTERF1, LOC112267986, CYP51A1-AS1, AC000065.2, RNU6-10P, GNG11, SGCE, PEG10, RNU6-532P, ASNS, BRI3, KPNA7, ENSG00000228335, TRIM4, PVRIG, MIR6840, SAP25, AP1S1, ALKBH4, LRWD1, MIR5090, ARMC10, DNAJC2, EFCAB10, LINC02577,
AC073326.1, SMIM30, ENSG00000289630, FOXP2, TFEC, ENSG00000278482, ANKRD7, ENSG00000270516, POT1, ENSG00000289434, ENSG00000242162, ENSG00000240416, ENSG00000238072, ENSG00000239919, AC007938.2, AC007938.3, ENSG00000286214, COPG2, AC234644.2, LINC-PINT, PLXNA4-AS2, MIR3654, LRGUK, CALD1, AKR1D1,
RPS17P12, ATP6V0A4, RPL17P28, AC083880.1, TBXAS1, KDM7A, KDM7A-DT, ADCK2, AC073878.2, TAS2R5, TRBV7-3, TRBV23-1, OR2F1, OR2A25, TPK1, ENSG00000213210, EZH2, ENSG00000286171, AC073140.2, ENSG00000288997, AC004877.1, TMEM176B, AOC1, ATG9B, SLC4A2,
PRKAG2-AS2, ENSG00000214106, AC099552.3, AC099552.5, ENSG00000236018, AC083964.1, ENSG00000253853, AF233439.2, FAM86B3P, MFHAS1, ENSG00000253887, RNU6-526P, ENSG00000253695, MTMR9, AF131216.4, MIR3926-1, MIR3926-2, LONRF1, SGCZ, PCM1, NAT1, LOC124900256, ENSG00000270255, DOK2, REEP4,
C8orf58, RNU4-71P, MIR6876, PBK, DUSP4, LOC107986935, POFUT3, BUD31P1, KCNU1, STAR, AC016813.1, PLEKHA2, ENSG00000253233, RNU6-356P, SFRP1, ENSG00000253396, GPAT4, POLB, AC090739.1, AC103843.1, ENSG00000253707, ENSG00000274295, AC113194.1, LOC105375840, XKR4-AS1,
AC018607.1, LINC03133, TTPA, BHLHE22, PPP1R42, SULF1, RPS18P11, TERF1, ENSG00000254080, HNF4G, ENSG00000253237, LRRCC1, E2F5, PARAIL, ENSG00000275103, DECR1, NECAB1, IRF5P1, CDH17, VIRMA, VIRMA-DT, TSPYL5, AP003467.1, ENSG00000254112, RN7SKP85,
ANKRD46, ENSG00000253355, AP001330.5, LINC02845, MTCO1P4, AC027031.1, NUDCD1, LOC124902096, LINC01609, MIR3610, TBC1D31, FAM91A1, NSMCE2, ENSG00000253438, LINC02912, AC100822.1, PHF20L1, PTCSC1, ST3GAL1, ENSG00000289050, ENSG00000277576, ENSG00000253288, AC079015.1, AC104417.2, RNU6-220P,
MAFA, SACK1H, MIR4664, PUF60, ENSG00000287222, SLC52A2, TONSL, ENSG00000281769, RFX3, ENSG00000288963, BRD10, MIR4665, RPL23AP57, ENSG00000231381, ACTG1P14, AL512643.2, ENSG00000214110, ENSG00000215237, ENSG00000291185, PLIN2, RPS6P10, ACER2, ENSG00000276667, ENSG00000270712, IFNA16,
BAG1, AL356489.1, UBE2R2-AS1, DCTN3, LOC730098, AL162231.2, ENSG00000261215, ATOSB, UNC13B, ENSG00000279083, ATP8B5P, GBA2, RGP1, MSMP, GNE, ENSG00000215283, TOMM5, ENSG00000256966, DCAF10, ENSG00000232454, ENSG00000291061, AL162390.1, RPS27AP15, H3P32, GCNT1,
ENSG00000277320, VPS13A, ENSG00000234460, ENSG00000275017, LINC02843, S1PR3, SECISBP2, IARS1, LOC101928014, MIRLET7F1, AL161729.2, ERCC6L2, AL133477.2, PRXL2C, AL445531.1, TRMO, AL499604.1, TBC1D2, RNA5SP290, SEC61B, MRPL50, FSD1L, FKTN, FKTN-AS1, RPL31P43,
RNU6-1039P, PTGR1, DNAJC25, DNAJC25-GNG10, LRRC37A5P, UGCG, LOC101928748, ENSG00000274755, ASTN2, TRIM32, DAB2IP, OR1J4, RC3H2, PSMB7, RPL35, ARPC5L, ENSG00000289285, HSPA5, HSPA5-DT, AL356309.2, ZNF79, LRSAM1, STXBP1, GLE1, TBC1D13,
AL353803.4, NTMT1, ENSG00000236658, FIBCD1, FAM78A, RAPGEF1, CFAP77, AK8, SPACA9, FAM163B, BRD3OS, RNU6ATAC, ENSG00000238058, NACC2, CCDC183, MAN1B1, MAN1B1-DT, MT-ND5, MT-TH, MT-TS2, MT-TL2, MT-ND6, MT-CYB, MT-TE, HCCS,
HCCS-DT, MIR548AX, MOSPD2, FANCB, GRPR, SCML1, PHEX-AS1, CXorf58, APOO, EEF1B2P3, ENSG00000277876, XK, BCOR, LINC03099, RN7SL144P, ENSG00000196741, ERAS, PCSK1N, SYP-AS1, USP27X-DT, USP27X, LINC01284, FAM120C, FOXR2, RRAGB,
KLF8, LAS1L, EFNB1, SNX12, CXorf65, ITGB1BP2, OGT, PIN4, RPS4X, NAP1L2, ENSG00000277577, ENSG00000291306, ATRX, PABPC5, PABPC5-AS1, NOX1, XKRX, ARL13A, TAF7L, ENSG00000204072, ZMAT1, BEX4, TCEAL9, MORC4, RBM41,
ENSG00000225728, VSIG1, CAPN6, QTRT1P1, PHF5AP4, WDR44, KIAA1210, UBE2A, SEPTIN6, ENSG00000279601, SOWAHD, RPL39, ENSG00000227541, H3P46, AC002377.1, MEMO1P4, STAG2, XPNPEP2, ZDHHC9, ELF4, HPRT1, LINC02243, ZNF75D, FHL1, LOC645188,
ENSG00000271660, AFF2, AC002368.1, RN7SKP267, ENSG00000176289, AC244197.2, EOLA1-DT, RNU6-383P, L1CAM, FAM50A, LAGE3, DKC1, ENSG00000229237, RAB39B, DPH3P2, ZFY, AC006157.1, KDM5D, KDM5D-DT, EIF1AY, TTTY10, FAM41C, NOC2L, SDF4, B3GALT6,
SCNN1D, ACAP3, PUSL1, MXRA8, MRPL20, RN7SL657P, ENSG00000269737, ENSG00000269896, AL139246.5, AL590438.1, LINC01345, ENSG00000233304, ICMT-DT, ICMT, HES3, ZBTB48, KLHL21, ENSG00000237402, VAMP3, PER3, Z98884.1, MIR6728, ENO1, ENO1-AS1, LINC02606,
PIK3CD, ENSG00000233268, CTNNBIP1-AS1, AL357140.4, LZIC, NMNAT1, AL357140.2, PGD, CENPS, CENPS-CORT, AL139424.1, ENSG00000238173, MTOR, AL590989.1, MAD2L2, ENSG00000278852, MIIP, AADACL4, KAZN-AS1, TMEM51, TMEM51-AS1, FHAD1, LOC124903852, CTRC, ENSG00000235084,
ENSG00000237301, ZBTB17, AL355994.3, AL451042.1, AL109627.1, FBXO42, SPATA21, NECAP2, AL137802.1, NBPF1, ENSG00000268869, CROCC, PADI1, LINC01654, ENSG00000225387, ENSG00000235282, EMC1-AS1, TMCO4, OTUD3, ENSG00000284710, VWA5B1, ENSG00000226664, PINK1, MIR6084, USP48,
ZBTB40, MIR6127, LACTBL1, AL109936.6, E2F2, ELOA, GALE, PNRC2, MYOM3, NIPAL3, ENSG00000284657, ENSG00000252190, LOC124900433, CATSPER4, ZDHHC18, NPM1P39, SYTL1, MAP3K6, FCN3, FO393419.2, WASF2, LOC105376892, ENSG00000233975, SCARNA1, ENSG00000228589,
MED18, PHACTR4, ENSG00000229820, ENSG00000237934, RNU6-40P, LDC1P, ADGRB2, AL354919.1, AL136115.1, AL049795.2, CCDC28B, DCDC2B, LCK, HDAC1, SYNC, AC114489.1, ENSG00000279179, TRIM62, MIR3605, ZSCAN20, SMIM12, ENSG00000228348, LOC124900419, NCDN, PSMB2,
ADPRS, COL8A2, MRPS15, AL353604.1, MIR6732, CDCA8, MANEAL, C1orf122, RPS2P13, ENSG00000212541, ENSG00000273637, GJA9, ENSG00000274944, PPIEL, CAP1, PPT1, ENSG00000231296, COL9A2, ENSG00000213172, AL603839.2, ENSG00000236505, ENSG00000287743, RIMS3, ENSG00000272145, RN7SL326P,
SLFNL1, ENSG00000215893, AC093151.8, SCMH1-DT, LOC124904158, LOC100418723, ENSG00000287587, AC098484.2, P3H1, C1orf50, ENSG00000283580, ENSG00000225099, MIR6734, ENSG00000236200, LOC124904721, RNU6-369P, RNA5SP47, ENSG00000232369, AKR1A1, POMGNT1, LURAP1, FAAH, KNCN, CYP4A44P, STIL,
CMPK1, FOXD2-AS1, AL592182.1, LINC02808, EPS15, RNU6-1281P, AL050343.2, ENSG00000224680, GPX7, AC099677.4, ECHDC2, LRP8, ENSG00000225675, ENSG00000279049, ENSG00000227453, AL590440.1, MIR4422HG, GOT2P1, ENSG00000283445, LINC02777, ENSG00000228121, MIR4711, NFIA-AS2, ENSG00000223920, LINC01739,
AL162400.1, MIR6068, ENSG00000228056, MIR101-1, MIR3671, ENSG00000235804, ENSG00000231622, ENSG00000290094, AC119800.1, INSL5, RNU6-1031P, HNRNPCP9, GNG12-AS1, AL359894.1, LRRC7, AL117353.1, AL513285.1, LHX8, ENSG00000213579, SNORD45A, MSH4, PIGK, ENSG00000289212, ENSG00000233099, RNU7-8P,
ZZZ3, NEXN-AS1, RNU6-1102P, LOC101927434, ENSG00000242598, AL157944.1, ENSG00000284882, BCL10, ENSG00000223653, AL360219.1, CCN1, ODF2L, RPL7L1P22, LINC01364, ENSG00000274321, PKN2, RNU6-125P, LOC105378842, ENSG00000289582, ENSG00000284637, GBP1P1, LRRC8B, RN7SKP272, LINC02788, CDC7,
BRDT, RN7SL824P, RNU6-970P, MTF2, TMED5, CCDC18, DR1, ABCA4, F3, ENSG00000288736, AC092802.3, NDUFS5P2, PTBP2, ENSG00000227034, PLPPR4, PALMD, RNU4-75P, SLC35A3, AC118553.1, SLC71A1, ENSG00000288826, ENSG00000226952, RPL23AP90, ENSG00000225169, AC099670.3,
ENSG00000162699, ENSG00000230932, AL355306.2, ENSG00000270976, ENSG00000226822, AL359258.2, TAF13, SARS1, AL160006.1, ALX3, UBL4B, SLC6A17-AS1, ENSG00000273373, CD53, RNA5SP54, MIR4256, AL354760.1, RPS2P14, HIPK1, HIPK1-AS1, DENND2C, TSPAN2, AL049825.1, NGF, AL390066.1,
ENSG00000177173, CD58, TRIM45, VTCN1, ENSG00000223575, WARS2, WARS2-AS1, AC244453.2, SRGAP2C, RUMY2, AC239800.2, AC245014.1, POLR3C, RNF115, ANKRD35, LIX1L-AS1, RBM8A, ENSG00000280778, LIX1L, CCT8P1, GJA8, RNVU1-7, ENSG00000235988, PDE4DIP, H3C13,
H2AC21, SV2A, MTMR11, PLEKHO1, RNU2-17P, APH1A, C1orf54, CTSS, AL590133.1, ANXA9, CDC42SE1, MLLT11, SEMA6C, PI4KB, AL391069.3, SELENBP1, RIIAD1, AL589765.2, TDRKH-AS1, THEM5, FLG2, SPRR5, SPRR2D, SPRR2F, LOC101928009,
LORICRIN, S100A8, S100A15A, ENSG00000238279, S100A6, S100A5, S100A1, CHTOP, ENSG00000271853, AL162258.2, SLC27A3, SLC39A1, CREB3L4, RNU7-57P, KCNN3, PYGO2, ENSG00000271380, MIR4258, THBS3-AS1, MIR92B, SCAMP3, ENSG00000246203, ENSG00000288835, ENSG00000289593, AL365181.1,
IQGAP3, AL365181.3, METTL25B, ISG20L2, HDGF, RN7SL612P, ETV3, CD5L, LOC105371458, LINC01704, CD1D, ENSG00000227295, OR10T1P, OR10R3P, OR10Z1, ENSG00000226949, OR10AA1P, AIM2, ENSG00000225670, ENSG00000231100, LOC101928264, ENSG00000290105, SLAMF9, COPA, NCSTN,
CD244, ENSG00000232879, APOA2, TOMM40L, NR1I3, ENSG00000289106, RNU6-481P, COMMD6P1, SPATA46, C1orf226, ENSG00000289713, RGS5-AS1, RNA5SP62, DUTP6, TADA1, MIR1255B2, LOC101928565, LOC101928596, ENSG00000285622, RN7SL333P, RN7SL269P, MRPS10P1, NTMT2, FMO1, MYOCOS,
LOC100422549, PIGC, AL031599.1, RPL26P11, AL139142.1, MRPS14, SCARNA3, ENSG00000270575, RALGPS2, LOC124900429, ENSG00000229407, TOR1AIP1, AL353708.3, ENSG00000230124, STX6, LINC01732, AL161734.2, ENSG00000270443, LAMC1-AS1, LAMC2, COLGALT2, MCRIP2P2, GS1-204I12.4, HMCN1, ENSG00000288562,
PLA2G4A, AL136372.2, BRINP3, BRINP3-DT, CDC73, B3GALT2, ENSG00000235748, ZNF281, LOC124900414, CAMSAP2, KIF21B, CACNA1S, IGFN1, MIR6739, SHISA4, LMOD1, CRIP1P3, ARL8A, PTPRVP, SYT2, ENSG00000230280, FMOD, ENSG00000227417, SOX13, ETNK2,
REN, GYG2P2, ENSG00000236942, DYRK3, DYRK3-AS1, IL20, FCAMR, YOD1, C4BPB, ENSG00000236911, CDCA4P3, AL356275.1, ENSG00000284237, LINC01717, ENSG00000278684, SYT14, RCOR3, AC105275.2, NEK2, LPGAT1, LPGAT1-AS1, MIR3122, AC092803.2, RPS28P2, RPL31P13,
PTPN14, ESRRG, LINC00210, LYPLAL1, LYPLAL1-DT, SLC30A10, RAB3GAP2, HDAC1P2, ENSG00000228437, MIA3, DISP1, TLR5, LOC124904522, MIR4742, AC099066.1, ACBD3, MIXL1, RPS3AP7, ITPKB-IT1, COQ8A, TRIM17, H2AC25, H2BC26, RNA5S17, ENSG00000271399,
ENSG00000229840, RN7SKP276, ACTA1, URB2, RPS24P4, CAPN9, ENSG00000229595, GNPAT, FSAF1, RNA5SP80, EGLN1, LOC105373170, RN7SL299P, AL161640.1, AL160408.5, AL160408.3, LINC02971, ENSG00000258082, LINC01348, ARID4B, GGPS1, LYST, AL359921.2, AL359259.1, MIR4428,
LOC105373220, ENSG00000238085, RPL36P6, KMO, MAP1LC3C, ENSG00000272865, ENSG00000224727, AL590483.1, RN7SKP55, SMYD3-AS1, ENSG00000230813, RPL35AP6, ENSG00000227953, RNA5SP82, ENSG00000235818, OR2G2, AL390860.1, OR2L5, OR2M3, OR2T6, ENSG00000233021, IDI2, RNU6-889P, AL713851.2, ENSG00000278419,
ENSG00000289882, ENSG00000225418, TUBAL3, PFKFB3, PFKFB3-AS1, LINC00707, ENSG00000225053, HSP90AB7P, ENSG00000230322, SEC61A2, ENSG00000203414, FRMD4A, FAM107B, RPP38, RPP38-DT, PPIAP30, FAM171A1, TRDMT1, VIM, VIM-AS1, PRPF38AP2, STAM, STAM-DT, TMEM236, ENSG00000236960,
MALRD1-AS1, PLXDC2, ENSG00000228860, RNU6-1141P, AL158211.1, AL158211.2, AL158211.4, SPAG6, ENSG00000279819, KIAA1217, ENSG00000289188, GAD2, APBB1IP, RNA5SP307, ENSG00000215409, MRPS21P5, SVIL-AS1, ENSG00000274985, JCAD, RNU6-598P, DNM1P17, CCND3P1, ZNF438, ENSG00000237797, EPC1,
ITGB1, RN7SL847P, ENSG00000213724, ENSG00000288893, MTND4P18, MTND5P17, AL132657.2, CCNYL2, LINC02632, RASGEF1A, ZNF239, TMEM72, AL353801.2, ENSG00000278531, RPS6P14, SLC18A3, AGAP6, SLC9A3P3, ASAH2, AC069547.2, ENSG00000226200, ASAH2B, AL589794.2, MBL2, ENSG00000289158,
ANK3, CDK1, RNU2-72P, ZNF365, ENSG00000285837, LOC283045, REEP3, LRRTM3, ENSG00000289325, RNU6-1250P, SIRT1, ENSG00000234102, TET1, ACTBP14, VPS26A, LRRC20, NODAL, ADAMTS14, SGPL1, ENSG00000289738, LOC105378353, RNU7-38P, ENSG00000289592, DDIT4, MCU,
ENSG00000279502, ENSG00000215086, PLA2G12B, NUDT13, MRPS16, ENSG00000227540, MSS51, AC022400.4, ZSWIM8-AS1, ENSG00000224195, ZNF503-AS1, ENSG00000279814, ENSG00000225652, RNA5SP321, ENSG00000277981, NUTM2B-AS1, ANXA11, DYDC2, OPN4, ENSG00000289258, RNU1-19P, ENSG00000281974, AL157893.2, ENSG00000231569, AL138767.3,
RPL11P3, ENSG00000235150, PANK1, PANK1-AS1, AL157400.4, AL391704.1, ENSG00000289512, ENSG00000234043, EXOC6, FFAR4, LGI1, AL139124.1, SORBS1, TCTN3, CC2D2B, CCNJ, MIR3157, NPM1P25, ZFYVE27, ENTPD7, AL133353.1, ENSG00000270623, CHUK, ENSG00000227492, SNORA12,
BLOC1S2, ENSG00000231188, SCD, LZTS2, KAZALD1-DT, RNU2-43P, RNU2-59P, FGF8, LDB1, MIR146B, TRIM8, ENSG00000272933, ARL3, SFXN2, NT5C2, ATP5MK, PDCD11, AL121929.1, AL121929.3, SLK, ENSG00000289744, LOC102724351, MIR609, CFAP58-DT, ADD3-AS1,
DUSP5, LOC105378482, PDCD4, AL158163.1, ENSG00000213247, BTBD7P2, AC021035.1, TCF7L2, CASP7, TRUB1, PNLIPRP2, ENSG00000258114, EMX2, AL513324.1, FAM204A, RPL17P36, PRDX3, PHACTR2P1, MCMBP, SEC23IP, ENSG00000234522, ENSG00000226864, FAM24B-CUZD1, HMX2, LINC02641,
AL513190.1, ENSG00000214807, AL731577.2, EDRF1, EDRF1-DT, AL158835.2, INSYN2A, AL390236.1, MKI67, FP565171.1, ENSG00000279982, PWWP2B, RPL5P28, ADAM8, AL360181.1, MTG1, CYP2E1, AL161645.1, AC069287.2, ENSG00000255533, AC136475.4, SNORA52, AP006623.1, TSSC4, KCNQ1,
AC108448.1, AC109309.1, FAM86GP, AC127526.5, ART5, ENSG00000289468, STIM1, AC090587.2, MIR4687, OR52I1, OR51F4P, OR51F1, OR51H1, OR51A3P, OR52A1, ENSG00000229093, OR51B2, OR51M1, OR52D1, ENSG00000224295, OR52B5P, OR52T1P, AC104389.5, OR52U1P, OR52N2,
OR56A7P, SMPD1, ZNF215, ENSG00000279391, TUB, STK33, TRIM66, TMEM41B, SWAP70, ENSG00000254554, LINC02752, MIR6124, TEAD1, AC013762.1, ENSG00000255401, ENSG00000255075, INSC, LINC02751, NCR3LG1, AC124798.2, AC124798.1, SAA3P, TSG101, ENSG00000289499, UEVLD,
MRGPRX1, AC023078.1, E2F8, NAV2, ENSG00000254453, RNA5SP338, SVIP, ENSG00000254594, AC021698.1, ANO3, ARL14EP, ARL14EP-DT, ENSG00000277119, ENSG00000254537, LINC02722, ENSG00000255169, ABTB2, EHF, MIR1343, SLC1A2-AS1, FJX1, TRIM44, AC090692.3, COMMD9, MIR129-2,
ACCSL, AC134775.1, CD82, TP53I11, AC018716.1, LINC02716, CHRM4, ZNF408, ARHGAP1, F2, CKAP5, PACSIN3, PSMC3, RNU5E-10P, KF459542.1, KBTBD4, NDUFS3, AGBL2, FOLH1, ENSG00000254518, SEPTIN7P11, OR5D3, OR10AK1P, OR10AG1, OR5F1,
OR8I2, OR5AL2P, OR5M3, ENSG00000284732, LOC100129607, LRRC55, SERPING1, ZDHHC5, ENSG00000290827, OR5B2, FAM111A-DT, LOC100422399, OR4D7P, LOC102723575, OSBP, OR10V2P, AP000640.1, CBLIF, MS4A6E, MS4A1, MS4A12, MS4A8, AP000777.2, RNU6-933P, PGA3,
CPSF7, SAXO4, LINC02733, INCENP, AP002793.1, EEF1G, ENSG00000289562, EML3, STX5, STX5-DT, TEX54, SLC3A2, SNHG1, PLAAT2, RNU6-1306P, COX8A, ENSG00000256100, PPP1R14B, PPP1R14B-AS1, KCNK4, KCNK4-CATSPERZ, RPS16P6, MIR194-2HG, GPHA2, BATF2,
ENSG00000270775, VPS51, AP003068.1, ZNHIT2, AP003068.3, ENSG00000278952, ENSG00000278050, ENSG00000278144, ENSG00000290061, KCNK7, PCNX3, SIPA1, FIBP, AP006287.3, SF3B2, RAB1B, BBS1, RBM14, RBM14-RBM4, TOP6BL, LRFN4, RHOD, ENSG00000179038, RPS6KB2, ENSG00000255949,
ENSG00000283257, ENSG00000231793, NUDT8, ENSG00000254883, TCIRG1, NDUFA3P2, LINC02747, FGF3, AP007216.2, AP002336.2, SHANK2, DHCR7, NADSYN1, ENSG00000248903, ENSG00000290775, LAMTOR1, TOMT, PHOX2A, ENSG00000255672, MIR4692, FCHSD2, P2RY6, LOC100419713, RAB6A, AP002770.1,
ENSG00000199975, ENSG00000254974, RN7SKP297, NPM1P50, SLCO2B1, ENSG00000255326, ENSG00000254755, LRRC32, ENSG00000291249, AP003119.1, TSKU, GDPD4, AQP11, ENSG00000254829, KCTD14, NDUFC2, NDUFC2-KCTD14, USP35, KCTD21, FAM181B, ENSG00000254441, PRSS23, RAB38, MIR3166, LOC101929174
